HP_AUTISM
Homo sapiens, MSigDB 2026.2.Hs, Human Phenotype Ontology

Autism. Autism is a neurodevelopmental disorder characterized by impaired social interaction and communication, and by restricted and repetitive behavior. Autism begins in childhood. It is marked by the presence of markedly abnormal or impaired development in social interaction and communication and a markedly restricted repertoire of activity and interest. Manifestations of the disorder vary greatly depending on the developmental level and chronological age of the individual (DSM-IV). [https://orcid.org/0000-0002-6410-0882]

Exact source: HP:0000717

Members (301):
AARS1, ABCB7, ACADSB, ACTL6B, ADNP, ADSL, AHDC1, ALAD, ALDH5A1, ALG13, ALG14, AMOTL1, ANKRD11, AP3B2, AQP4, ARCN1, ARL6, ARNT2, ARVCF, ASCC3, ASXL3, ATP1A2, ATP1A3, ATP6V1A, ATRX,
BAZ1B, BBIP1, BBS1, BBS10, BBS12, BBS2, BBS4, BBS5, BBS7, BBS9, BCKDK, BCL11A, BRAF, BRD4, BUD23, CACNA1A, CACNA1B, CACNA1C, CACNA2D1, CASZ1, CCT3, CDK13, CDK19, CELF2, CEP19,
CEP290, CFAP418, CHD1, CHD7, CHD8, CHRNA7, CLIP2, CLTC, CNKSR2, CNTNAP2, COMT, CREBBP, CYFIP2, CYP27A1, DALRD3, DEAF1, DEPDC5, DHCR7, DHDDS, DHTKD1, DICER1, DNAJC30, DNM1, DOCK7, DOT1L,
DPAGT1, DPYD, DPYS, DYRK1A, EEF1A2, EHMT1, EIF4A2, EIF4H, ELN, EP300, ERI1, EXT2, FBXO28, FGF12, FGFR1, FKBP6, FLCN, FLG, FMR1, FOXG1, FRYL, FTCD, FTSJ1, FZR1, GABBR2,
GABRA2, GABRA5, GABRB2, GABRD, GABRG2, GAMT, GATM, GJA5, GJA8, GLRA2, GNB1, GP1BB, GPRC5B, GRIA3, GRIN2D, GTF2I, GTF2IRD1, GTF2IRD2, GUK1, H4C5, HCN1, HDAC4, HDAC8, HECTD4, HEPACAM,
HERC2, HESX1, HIRA, HIVEP2, HNF1B, HSPG2, IFNG, IFT172, IFT27, IFT74, IKZF2, IL1RAPL1, IQSEC2, ITPR3, JMJD1C, KCNA2, KCNAB2, KCNB1, KCNC2, KCNH5, KDM5C, KDM6B, KICS2, KMT2A, KRAS,
LGI1, LHX1, LIMK1, LRRC7, LUZP1, LZTFL1, MAGEL2, MAN1B1, MAOA, MAP2K1, MAP2K2, MAU2, MDGA2, MECP2, MED12, MED13L, MEIS2, METTL27, MKKS, MKRN3, MKS1, MLC1, MMP23B, MOCS3, MSL2,
NAA20, NAGA, NCF1, NDN, NDP, NECAP1, NFIB, NHS, NIPA1, NIPA2, NIPBL, NLGN3, NLGN4X, NONO, NPAP1, NPHP1, NR2F1, NSUN2, NSUN6, NTRK2, NUS1, OCA2, OTX2, PACS2, PAK2,
PARS2, PDE4D, PDPN, PIGA, PIGL, PLXND1, PPFIA3, PPP3CA, PRDM16, PRKCZ, PROKR2, PTCHD1, PTEN, PWAR1, PWRN1, RAD21, RAI1, REL, RERE, REV3L, RFC2, RNU2-2, RNU5B-1, RNU6ATAC, RPL10,
RPL17, RREB1, SATB1, SATB2, SCAPER, SCLT1, SCN1A, SCN2A, SCN3A, SCN8A, SDCCAG8, SEC24C, SEMA3E, SETD2, SH2B1, SHANK3, SIN3A, SKI, SLC13A5, SLC1A2, SLC35C1, SLC38A3, SLC9A6, SMAD4, SMC1A,
SMC3, SNORD115-1, SNORD116-1, SNRPN, SOX17, SOX2, SOX3, SPEN, SPTBN1, STS, STX1A, SUPT16H, SYNGAP1, SYNJ1, SZT2, TAF4, TAOK1, TBCB, TBCK, TBL2, TBR1, TBX1, TCF12, TMEM216, TMEM270,
TMLHE, TRAK1, TRIM32, TSC1, TSC2, TTC8, TUBG1, UBA5, UBE3A, UBE4B, UBR5, UFD1, UFSP2, UGGT1, UNC13A, UPB1, VPS37D, WDPCP, WFS1, WSB2, XPO1, YWHAG, YWHAZ, YY1, ZBTB20,
ZFX
